Organism: Homo sapiens
Source: CellMarker 2.0
Tissue: Epithelium
Condition: normal

Marker genes (2):
- SCGB1A1 (secretoglobin family 1A member 1): experiment (PMID 32427931)
- WFDC2 (WAP four-disulfide core domain 2): experiment (PMID 32427931)

Cell type: Early secretory cell, Epithelium
Papers: Dissecting the cellular specificity of smoking effects and reconstructing lineages in the human airway epithelium. Nature communications 2020 (PMID 32427931)
